Organism: Dictyostelium discoideum
Source: Gene Ontology annotations
Aspect: molecular function
Evidence codes: IBA biological aspect of ancestor; IDA direct assay; IEA electronic annotation

Genes annotated directly (5):
- DDB_G0276689 (hypothetical protein): enables, IEA; IBA
- adcA (FYVE-type zinc finger-containing protein): enables, IDA PMID:21179207
- DDB_G0272949 (hypothetical protein): enables, IDA PMID:32116088
- rpkA (G-protein-coupled receptor family protein): enables, IDA PMID:22073313
- vps36 (vacuolar protein sorting 36): enables, IEA

Genes annotated directly: enables, IBA (5):
DDB_G0280921, DDB_G0277419, atg18, DDB_G0282057, wdr45l

GO term: phosphatidylinositol-3-phosphate binding
Binding to phosphatidylinositol-3-phosphate, a derivative of phosphatidylinositol in which the inositol ring is phosphorylated at the 3' position.
Identifier: GO:0032266
Synonyms: phosphatidylinositol 3-phosphate binding; PtdIns-3-P binding
Parent terms: is a phosphatidylinositol phosphate binding
